GO term: facial nerve structural organization
Species: Mus musculus
Database: Gene Ontology annotations
Description: The process that contributes to the act of creating the structural organization of the facial nerve. This process pertains to the physical shaping of a rudimentary structure. This sensory and motor nerve supplies the muscles of facial expression and the expression and taste at the anterior two-thirds of the tongue. The principal branches are the superficial ophthalmic, buccal, palatine and hyomandibular. The main trunk synapses within pterygopalatine ganglion in the parotid gland and this ganglion then gives of nerve branches which supply the lacrimal gland and the mucous secreting glands of the nasal and oral cavities.
Identifier: GO:0021612
Synonyms: facial nerve structural organisation
Parent terms: is a cranial nerve structural organization; part of facial nerve morphogenesis
Aspect: biological process
Evidence codes: IEA electronic annotation; IGI genetic interaction; IMP mutant phenotype

Genes annotated directly (10):
- Plxna3 (plexin A3): involved in, IMP (results in morphogenesis of branchiomotor neuron) PMID:18804103; IEA
- Sema3f (sema domain, immunoglobulin domain (Ig), short basic domain, secreted, (semaphorin) 3F): involved in, IMP (results in morphogenesis of branchiomotor neuron) PMID:18804103
- Egr2 (early growth response 2): acts upstream of or within, IGI with Hoxa1 PMID:9806922 | involved in, IMP PMID:10068633; IMP PMID:7935840
- Hoxa1 (homeobox A1): acts upstream of or within, IGI with Egr2 PMID:9806922
- Hoxb1 (homeobox B1): acts upstream of or within, IMP PMID:8898234
- Sema3a (sema domain, immunoglobulin domain (Ig), short basic domain, secreted, (semaphorin) 3A): involved in, IMP (results in morphogenesis of branchiomotor neuron; results in morphogenesis of visceromotor neuron) PMID:18804103
- Nrp2 (neuropilin 2): involved in, IMP PMID:18356247; IEA
- Plxna4 (plexin A4): involved in, IMP (results in morphogenesis of branchiomotor neuron; results in morphogenesis of visceromotor neuron) PMID:18804103; IEA
- Hoxb2 (homeobox B2): acts upstream of or within, IMP PMID:9012503
- Nrp1 (neuropilin 1): involved in, IMP PMID:18356247; IMP (results in morphogenesis of branchiomotor neuron; results in morphogenesis of visceromotor neuron) PMID:18804103; IEA
